Gene list: Spindle (GO:0005819)
Species: Homo sapiens
Database: Enrichr library GO Cellular Component 2026
Set type: genes annotated to a Gene Ontology cellular component
Resource: http://www.geneontology.org/

Genes (204):
AAAS AFG2A AFG2B AGBL5 ANAPC5 ANAPC7 ANKFN1 ANKRD53 ANXA11 ARL3 ATAT1 AURKA AURKB AURKC BCL2L10 BIRC5 BIRC6 BOD1 BUB1B CALM1 CALM2 CALM3 CAMSAP1 CAPG CAPN6
CBX1 CBX3 CCAR2 CCDC117 CCDC57 CCDC66 CCSAP CDC14A CDC14B CDC14C CDC16 CDC20 CDC27 CDC42 CDC7 CDK1 CENPE CENPF CHAMP1 CIAO2B CKAP2 CKAP2L CLASP1 CLASP2 CLTC
CLTCL1 CSNK1A1 CSNK1D CSPP1 CTDP1 CUL3 CYLD DAPK3 DCDC1 DCDC2 DCTN1 DCUN1D5 DIAPH1 DLGAP5 DPYSL2 DR1 DYNLL1 ECT2 EFHC1 EMD EML1 EML2 EML3 EML4 EPB41
ERCC2 ESPL1 FAM110A FAM161A FBXO5 FLCN GEM GOLGA2 HASPIN HAUS3 HDAC3 HECW2 HEPACAM2 HMMR HNRNPU HSPA2 IKBKG INCENP JTB KAT14 KAT2A KAT2B KATNA1 KATNAL1 KATNAL2
KATNB1 KATNBL1 KIF11 KIF16B KIF20A KIF22 KIF23 KIF2A KIF2B KIF2C KIF3A KIF3B KIF4A KIFAP3 KIFC1 KLHL22 KLHL4 KNSTRN LIMK2 LSM14A MAD1L1 MAD2L1 MAD2L2 MAEA MAK
MAP1S MAP4 MAP7D1 MAP9 MAPK1 MAPRE1 MBIP MMS19 MTCL1 MZT1 MZT2A MZT2B NCOR1 NEDD9 NIN NUDC NUDCD2 NUMA1 NUP62 NUSAP1 PARP4 PIN4 PINX1 PKD2 PKHD1
PKP4 PLK1 POLB PRC1 PSRC1 RACGAP1 RGS14 RMDN1 RMDN2 RMDN3 RPS3 RTRAF SAC3D1 SACK1D SEPTIN12 SGF29 SHCBP1 SHCBP1L SIRT2 SKA1 SKA2 SKA3 SPAG5 SPAST SPICE1
SPOUT1 TADA2A TADA3 TBCK TBL1X TBL1XR1 TERF1 TPPP TPR TPX2 TRAPPC14 TTK TTL TUBB TUBB1 TUBB2A TUBB2B TUBB3 TUBB4A TUBB8 TUBG1 TUBG2 TUBGCP3 UHRF1 USP44
WDR5 WNK1 YEATS2 ZZZ3
